Set: Skin-naive b cell
Species: Homo sapiens
Database: Harmonizome dataset Tabula Sapiens Gene-Cell Associations
Description: naive b cell from skin associated with CL_0000788 (Tabula Sapiens)
Set type: cell type
Association: gene-cell type associations by differential expression of gene across cell types
Measurement: gene expression by RNA-seq

Genes (100):
- PRPS2 (phosphoribosyl pyrophosphate synthetase 2)
- AMY2B (amylase alpha 2B)
- KLK1 (kallikrein 1)
- CSTB (cystatin B)
- RAB11FIP3 (RAB11 family interacting protein 3)
- ALPK2 (alpha kinase 2)
- TXNDC5 (thioredoxin domain containing 5)
- SLC25A4 (solute carrier family 25 member 4)
- PFKP (phosphofructokinase, platelet)
- ISYNA1 (inositol-3-phosphate synthase 1)
- FDX1 (ferredoxin 1)
- HOPX (HOP homeobox)
- MDH1 (malate dehydrogenase 1)
- RAMP1 (receptor activity modifying protein 1)
- HILPDA (hypoxia inducible lipid droplet associated)
- TMEM178A (transmembrane protein 178A)
- FTL (ferritin light chain)
- SEC61A2 (SEC61 translocon subunit alpha 2)
- SUCLG1 (succinate-CoA ligase GDP/ADP-forming subunit alpha)
- FAM167A (family with sequence similarity 167 member A)
- ELP5 (elongator acetyltransferase complex subunit 5)
- ANXA4 (annexin A4)
- DUSP4 (dual specificity phosphatase 4)
- CHCHD10 (coiled-coil-helix-coiled-coil-helix domain containing 10)
- CFL2 (cofilin 2)
- CTSH (cathepsin H)
- PDLIM7 (PDZ and LIM domain 7)
- GYS1 (glycogen synthase 1)
- MBIP (MAP3K12 binding inhibitory protein 1)
- HIGD1A (HIG1 hypoxia inducible domain family member 1A)
- CTSD (cathepsin D)
- KIAA1191 (KIAA1191)
- LDHB (lactate dehydrogenase B)
- CCDC34 (coiled-coil domain containing 34)
- GRHPR (glyoxylate and hydroxypyruvate reductase)
- GCSH (glycine cleavage system protein H)
- VSTM2L (V-set and transmembrane domain containing 2 like)
- AGL (amylo-alpha-1,6-glucosidase and 4-alpha-glucanotransferase)
- ARID3A (AT-rich interaction domain 3A)
- GNG5 (G protein subunit gamma 5)
- PRADC1 (protease associated domain containing 1)
- ROGDI (rogdi atypical leucine zipper)
- CTSS (cathepsin S)
- STAG3 (STAG3 cohesin complex component)
- COX7B (cytochrome c oxidase subunit 7B)
- SNRNP25 (small nuclear ribonucleoprotein U11/U12 subunit 25)
- CYSTM1 (cysteine rich transmembrane module containing 1)
- MAGED2 (MAGE family member D2)
- HLA-DMA (major histocompatibility complex, class II, DM alpha)
- ABAT (4-aminobutyrate aminotransferase)
- CRIP2 (cysteine rich protein 2)
- BEX4 (brain expressed X-linked 4)
- BANK1 (B cell scaffold protein with ankyrin repeats 1)
- TYROBP (transmembrane immune signaling adaptor TYROBP)
- SNRPN (small nuclear ribonucleoprotein polypeptide N)
- RAB29 (RAB29, member RAS oncogene family)
- AIM2 (absent in melanoma 2)
- EIF1AY (eukaryotic translation initiation factor 1A Y-linked)
- SLC31A2 (solute carrier family 31 member 2)
- ST8SIA6 (ST8 alpha-N-acetyl-neuraminide alpha-2,8-sialyltransferase 6)
- AIFM1 (apoptosis inducing factor mitochondria associated 1)
- NDUFS6 (NADH:ubiquinone oxidoreductase subunit S6)
- ARL10 (ARF like GTPase 10)
- IMMP1L (inner mitochondrial membrane peptidase subunit 1)
- CTSZ (cathepsin Z)
- NPC2 (NPC intracellular cholesterol transporter 2)
- SNX10 (sorting nexin 10)
- NDUFA7 (NADH:ubiquinone oxidoreductase subunit A7)
- BOLA3 (bolA family member 3)
- HLA-DPA1 (major histocompatibility complex, class II, DP alpha 1)
- UQCRFS1 (ubiquinol-cytochrome c reductase, Rieske iron-sulfur polypeptide 1)
- UGP2 (UDP-glucose pyrophosphorylase 2)
- BARX2 (BARX homeobox 2)
- COX5A (cytochrome c oxidase subunit 5A)
- PLD3 (phospholipase D family member 3)
- ANXA1 (annexin A1)
- NUDT4 (nudix hydrolase 4)
- TUBA1A (tubulin alpha 1a)
- ETFB (electron transfer flavoprotein subunit beta)
- ZNF738 (zinc finger protein 738)
- APOLD1 (apolipoprotein L domain containing 1)
- TPI1 (triosephosphate isomerase 1)
- CNDP2 (carnosine dipeptidase 2)
- TNFRSF13C (TNF receptor superfamily member 13C)
- CTSC (cathepsin C)
- NHERF1 (NHERF family PDZ scaffold protein 1)
- RHOBTB2 (Rho related BTB domain containing 2)
- HLA-DMB (major histocompatibility complex, class II, DM beta)
- LY9 (lymphocyte antigen 9)
- MRPL41 (mitochondrial ribosomal protein L41)
- HSDL1 (hydroxysteroid dehydrogenase like 1)
- ACO2 (aconitase 2)
- PLEKHJ1 (pleckstrin homology domain containing J1)
- ALOX5AP (arachidonate 5-lipoxygenase activating protein)
- BLK (BLK proto-oncogene, Src family tyrosine kinase)
- MPC2 (mitochondrial pyruvate carrier 2)
- SLC25A11 (solute carrier family 25 member 11)
- CD79A (CD79a molecule)
- UBE2T (ubiquitin conjugating enzyme E2 T)
- SYTL3 (synaptotagmin like 3)
